Gene set: 14768006-SuppTable4
Species: Homo sapiens
Database: Harmonizome dataset GeneSigDB Published Gene Signatures
Study: PMID:14768006
Link: http://genesigdb.org/genesigdb/signaturedetail.jsp?signatureId=14768006-SuppTable4
Set type: PubMedID
Association: gene-PubMedID associations by PubMedID of publication reporting gene signature
Measurement: association by data aggregation

Genes (205):
LIPA, INPP5D, C1S, SNX31, NAT1, PDK2, POU1F1, SERPINC1, MAP3K2, LCP1, MERTK, CAT, ACAT1, H3-3B, BZW1, ACMSD, MTDH, CLEC4F, ERP44, PRKAR2B, ITIH3, KBTBD12, CFAP65, KCNA6, RABEPK,
ZNF781, PALS2, PKD1, RPS5, PCTP, APMAP, OCRL, SRP54, TMPRSS6, PDPK1, VMA21, TCEA2, CP, LCMT1, KCND3, PNN, RPL7A, RAB3IL1, TGOLN2, PON3, GTF2E2, SERPINA1, MRPS22, ZFHX3, PRPF38B,
PAK1, PTPRS, SNPH, RNF13, MPZL1, NRGN, TMEM94, MAP7, MFN2, CD5L, H4C11, IMPA1, SCP2, ABCA1, MINDY1, PHYH, METTL18, RBMS2, SELENOP, IGFBP1, ZNF114, C9, ETFA, RPS3, MTHFD1,
GSTO1, RAB14, HBG1, TRIM8, SLC10A1, DUT, NDUFC1, ADK, TLR2, KDM7A, ETV1, KCNJ8, POLD1, FBXO46, FGB, ANKRD10, ALYREF, IL1RAP, SMAD4, PPP1CA, SCD, SLTM, SF3B1, APLP2, PRKCI,
PLXNB1, TDO2, CPB2, SEC23A, SPAG7, BCHE, ELF3, SLC35B3, DSE, ETFDH, ATP7A, TPD52L1, MED19, SLC2A2, HLF, ENC1, IL18R1, RPS7, PURA, YWHAG, PGRMC1, GC, KRT1, GPBP1, PSME3,
C8A, MARK2, PYGL, GHR, DYRK3, SNX1, C6, LDHA, PISD, SORD, ALDH8A1, CCDC8, ACACB, RAB6A, ALB, TPST1, SLC17A5, UBE2F, FGL1, ACADL, HAL, ACADM, CUL3, MRC1, MRPL43,
TRIP13, PNPLA4, SLC31A2, ASNSD1, BAZ2B, FCGRT, TPT1, HSD17B4, DECR1, PGM1, PRAF2, LAMP2, FNBP1L, HADHB, MDM4, TAT, DEPDC1B, NAT2, NUFIP2, MMP25, SRD5A2, ANXA7, LSM6, TMEM116, EPHX2,
GTF2A2, CLDN4, HDAC6, CFB, PCDH17, PPP1R18, NR1I2, C5, NDUFS1, DAB2, ENO1, NEDD4, ORM1, SLC30A1, FABP1, NUP62, MORF4L2, CRHBP, ST3GAL2, SHPRH, CACNB2, KIAA0930, MSH2, GARS1, F8,
PCK2, TSPAN14, FAM219B, MYO1B, HPS3
